Organism: Homo sapiens
Source: Enrichr library Jensen COMPARTMENTS
Set type: proteins located in a subcellular compartment
Resource: http://compartments.jensenlab.org/

Genes (83):
AIFM1, AK2, ALOX5, APP, ARL2, ARL2BP, BCHE, BLOC1S1, CACYBP, CAT, CEP89, CHCHD10, CHCHD2, CHCHD4, CHCHD5, CHCHD7, CIAPIN1, CMC4, COA4, COA6, COA7, COX17, COX19, COX6B1, COX6B2,
CPOX, CYCS, DIABLO, FBXL4, FGR, GATM, GFER, GGNBP1, GOLPH3, HAX1, HSD3B1, HSD3B2, HTRA2, IGF2R, LYN, MICU1, MICU2, MYOC, NDUFA8, NDUFB7, NDUFS1, NDUFS5, NLN, NME4, OPA1,
PANK2, PARK7, PINK1, PNPT1, PPOX, PRELID1, PRELID2, PRELID3A, PRELID3B, PTGES, REXO2, SDHAF3, SHMT2, SIRT5, SOD1, SORL1, STAR, STOML2, SUOX, THEM4, THOP1, TIMM10, TIMM10B, TIMM13, TIMM23,
TIMM8A, TIMM8B, TIMM9, TRAP1, TRIAP1, TUBB, TXNIP, UQCC2

Gene list: Organelle envelope lumen
